Kinase: FAK iso2/Ptk2
Species: Mus musculus
Database: PTMsigDB
Category: kinase substrate sites curated by PhosphoSitePlus

Substrates and sites (4):
- Ptk2 (PTK2 protein tyrosine kinase 2): Y397; Y428
- Wasl (WASP like actin nucleation promoting factor): Y253
- Bcar1 (breast cancer anti-estrogen resistance 1): Y668
- Cttn (cortactin): Y421; Y466; Y482
